Organism: Caenorhabditis elegans
Source: Gene Ontology annotations
Aspect: molecular function
Evidence codes: EXP inferred from experiment; IDA direct assay; IEA electronic annotation

Genes annotated directly (2):
- set-6 (Histone-lysine N-methyltransferase set-6): enables, IDA PMID:32103178
- set-26 (Histone-lysine N-methyltransferase set-26): enables, EXP PMID:24685137; IEA

GO term: histone H3K9 trimethyltransferase activity
Catalysis of the reaction: L-lysyl9-[histone H3] + 3 S-adenosyl-L-methionine = 3 H+ + N6,N6,N6-trimethyl-L-lysyl9-[histone H3] + 3 S-adenosyl-L-homocysteine. This reaction is the successive addition of three methyl groups to the unmethylated lysine residue at position 9 of histone H3, producing histone H3K9me3.
Identifier: GO:0140949
Synonyms: histone H3K9 mono/di/trimethylase activity; histone H3K9 trimethylase activity; histone lysine N-trimethyltransferase activity (H3-K9 specific)
Parent terms: is a histone H3K9 methyltransferase activity
